Organism: Homo sapiens
Source: Harmonizome dataset PFOCR Pathway Figure Associations 2024
Set type: pathway
Association: protein-pathway associations extracted from figures in published literature
Measurement: association by literature curation

Genes (19):
- APC (APC regulator of Wnt signaling pathway)
- FOXO3 (forkhead box O3)
- WIF1 (Wnt inhibitory factor 1)
- HOXA9 (homeobox A9)
- TOP2A (DNA topoisomerase II alpha)
- EZH2 (enhancer of zeste 2 polycomb repressive complex 2 subunit)
- BRI3 (brain protein I3)
- TEX10 (testis expressed 10)
- WDR5 (WD repeat domain 5)
- CTNNB1 (catenin beta 1)
- DKK1 (dickkopf Wnt signaling pathway inhibitor 1)
- FOXM1 (forkhead box M1)
- EIF3B (eukaryotic translation initiation factor 3 subunit B)
- FOXO1 (forkhead box O1)
- SACK1H (scaffolding CK1 anchoring protein H)
- CTBP1 (C-terminal binding protein 1)
- PYGO2 (pygopus family PHD finger 2)
- LRP6 (LDL receptor related protein 6)
- WTAP (WT1 associated protein)

Gene set: PMC11077374__F1
LncRNAs in modulating the Wnt/Beta-catenin signaling pathway in pancreatic cancer (Pathway Figure Optical Character Recognition, )
Study: PMC11077374
Link: https://pfocr.wikipathways.org/figures/PMC11077374__F1.html
